# immunodeficiency 27B

Organism: Rattus norvegicus
Source: Rat Genome Database disease ontology annotations
Evidence codes: ISO sequence orthology

A primary immunodeficiency disease characterized by residual cellular responses to IFNG in vitro and recurrent, moderately severe infections with environmental mycobacteria or bacillus Calmette-Guerin that has material basis in heterozygous mutation in the IFNGR1 gene on chromosome 6q23.3.

Genes annotated directly (1):
- Ifngr1 (interferon gamma receptor 1): ISO from OMIM; ISO from ClinVar PMID:10192386

Identifier: DOID:0111956
Synonyms: autosomal dominant mendelian susceptibility to mycobacterial diseases due to partial IFNgammaR1 deficiency; autosomal dominant mendelian susceptibility to mycobacterial diseases due to partial interferon gamma receptor 1 deficiency; autosomal dominant MSMD due to partial IFNgammaR1 deficiency; autosomal dominant MSMD due to partial interferon gamma receptor 1 deficiency; IFNGR1 deficiency, autosomal dominant; IMD27B
Parent terms: is a autosomal dominant disease; is a primary immunodeficiency disease
